Gene list: Cowpox virus SPI3 or CPXV042 protein (gene: SPI3)
Species: Homo sapiens
Database: Enrichr library Virus-Host PPI P-HIPSTer 2020
Set type: human proteins that interact, or are predicted to interact, with a virus or viral protein
Resource: http://phipster.org/

Genes (59):
ACTB, AHCY, APP, ARRB2, ATM, BAG3, CSNK2A1, CTRB1, CTRB2, DIAPH1, DTX3, EGFR, ELAVL1, EP300, EZR, F10, FN1, GRB2, HSPA5, KLK2, KLK7, MSN, NPM1, PFAS, PLAU,
PRSS3P2, RAD23B, SERPINA1, SERPINA12, SERPINA2, SERPINA5, SERPINA7, SERPINB1, SERPINB12, SERPINB3, SERPINB4, SERPINC1, SERPIND1, SERPINE1, SERPINE2, SERPINE3, SERPINF1, SERPINH1, SERPINI1, SFN, SMAD3, SRC, SRPK2, STAT1, UBC,
UBD, VARS1, VCAM1, YWHAB, YWHAE, YWHAG, YWHAH, YWHAQ, YWHAZ
